myofibril
Xenopus laevis, Gene Ontology annotations

The contractile element of skeletal and cardiac muscle; a long, highly organized bundle of actin, myosin, and other proteins that contracts by a sliding filament mechanism.

Identifier: GO:0030016
Parent terms: is a contractile muscle fiber
Child terms with annotated genes: sarcomere (84); myofilament (12)
Aspect: cellular component
Evidence codes: IEA electronic annotation

Genes annotated directly: located in, IEA (9):
- dctn4.L (dynactin subunit 4 L homeolog)
- dctn4.S (dynactin subunit 4 S homeolog)
- itgb1.S (integrin subunit beta 1 S homeolog)
- lmod1.S (leiomodin 1 S homeolog)
- myh1.L (myosin, heavy chain 1, skeletal muscle, adult L homeolog)
- myh13.S (myosin, heavy chain 13, skeletal muscle S homeolog)
- myh15.L (myosin heavy chain 15 L homeolog)
- myh3.S (myosin, heavy chain 3, skeletal muscle, embryonic S homeolog)
- vcl.S (vinculin S homeolog)

Further genes annotated to more specific terms (83):
myom1.S, tmem74b.S, ilk.S, mtmr1.L, nbr1.S, ankrd2.S, pdlim1.S, myoz2.S, ankrd2.L, pdlim1.L, myoz3.L, lmod3.S, kcnn3.S, mypn.L, sptbn1.L, myoz1.S, rtn2.L, sqstm1.L, lmod2.S, tnnc1.S, trim63.L, smn1.S, abra.S, syne1.L, arhgef25.S,
fbp2.L, mtmr2.L, myoz2.L, tnni2.S, mypn.S, myoz1.L, kcnn2.S, des.L, unc45b.S, parva.S, dst.L, arhgef25.L, klhl40.L, lmod2.L, tnnt3.S, palld.S, tcap.S, tnni1.2.L, nbr1.L, cavin4.S, mtmr2.S, myh6.L, mtm1.S, palld.L, adprhl1.L,
tnnt1.S, myom1.L, adprhl1.S, kcnn1.S, tnni3.S, kcnn3.L, unc45b.L, tcap.L, tnnt2.L, trim63.S, kcnn2.L, parvb.S, ldb3.S, nrap.L, parva.L, tnnc1.L, des.S, abra.L, tnni1.S, myh6.S, pdlim3.L, tnnt3.L, lmod3.L, fkbp1a.L, klhl40.S,
mtmr12.L, frg1.L, tnni3.L, smn1.L, ldb3.L, pdlim3.S, mtm1.L, tnni2.L
